Gene list: hsa-miR-3622a-3p
Species: Homo sapiens
Database: Harmonizome dataset TargetScan Predicted Conserved microRNA Targets
Link: http://www.targetscan.org/cgi-bin/targetscan/vert_70/targetscan.cgi?mirg=hsa-miR-3622a-3p
Set type: microRNA
Association: target gene-microRNA associations predicted using conserved miRNA seed sequences
Measurement: association by computational motif search

Genes (278):
TMC7, KIAA0753, KIDINS220, RAB33B, SPRY3, UBE2D3, LMBRD2, SLC35D1, EXOSC3, RALYL, PCBP2, ACSBG1, ELK4, MAPK9, PCSK2, HNRNPA2B1, RBBP9, ZBTB43, SV2B, SOS2, SRSF2, MYBL2, ADD2, BACH1, SIPA1L2,
IFNG, CAST, HMOX2, XKR7, AFF2, ZBTB7B, TDRKH, PTPN3, MRS2, SLC30A10, ARFGEF2, CAMKK2, MRFAP1L1, BEND4, RANBP2, RIMS2, RCC2, FGD5, RAB39B, GSPT1, BCL2L2, CPT2, SOCS6, SPOPL, GRAMD2A,
SLC39A14, NGB, STK38L, CHL1, TBCC, SNX11, SYN2, OSBP, KLF6, PHOX2B, SCAI, PUS7, ARSI, UBN2, HNRNPUL1, SLC28A3, PHLPP1, BACH2, KCMF1, GTF2H4, DUS2, DKK3, SYNCRIP, LCOR, SETD5,
PABPC4L, NOPCHAP1, ZC4H2, CYP2B6, DCP2, BAHCC1, VPS13B, PCF11, KLF13, DOK4, STAG3L4, SHTN1, HUNK, CDC14B, RIMBP2, UBE2G1, E2F3, TXLNG, MAP4K4, GNB4, ADD1, TBX3, SPATA18, TMEM219, POU2F3,
MOGS, TMEM229B, SLC6A15, LAD1, ELL, YIPF6, MDGA2, STK39, RTL9, SOX5, CLOCK, ARRDC3, PLCE1, CEP170B, POFUT1, KCNK15, ADNP2, GLYR1, F11R, SAP30L, MKNK2, NKX3-1, GPD2, RNF41, PLEKHM2,
CPSF6, CCDC120, HTR2C, DERL3, NAV1, CHIC1, CCDC178, C8orf82, LRCH4, MAP3K1, ADRB1, AGFG1, DNMT3A, PTGFRN, SNTB2, CACNA2D2, MAP3K12, CCDC117, IGF2BP2, ZMIZ1, DCAF7, PABPC1L2A, ZFX, THRAP3, BPTF,
EIF2S1, VGLL4, FHL1, ZNF618, FABP3, SESTD1, STXBP5, SETD1B, PATZ1, HIPK3, FZD5, APOOL, OGDHL, PRKCE, DRP2, CREB1, FGF1, LHX1, CDC42SE1, OPCML, PDE1B, AAK1, DESI1, ATXN1L, COLGALT1,
TIMM10B, NSD2, SNAI2, TMEM150A, DENR, USP7, SLC2A4RG, HIF1AN, CREBZF, ASB1, CRLS1, CREBRF, BTG1, MTDH, ZFTA, SPATA13, C17orf100, ZNF148, RPS6KA3, VPS26B, CBX7, RNF44, FIGNL2, STC2, JMJD7,
BORCS6, C2CD2, CELF5, TMEM143, ZNF740, GPR153, ZBTB47, RGL1, PTPRJ, KLF16, ARL11, TNPO1, PEX26, TTBK1, KHNYN, TMEM64, PER1, ZBTB34, TRAF4, PRKCA, RAB6B, SLC24A2, AFG2A, PXN, DNAJC30,
ZNF710, STN1, GJC1, RTF1, NEUROD4, SASH1, YOD1, ENTPD1, CLYBL, CALU, APBA1, C11orf58, NUFIP2, DHDDS, DCBLD2, HNRNPA3, RALGAPA2, INSR, SLC25A36, SHANK3, NSD1, FZD3, SERINC5, OLFML2A, POPDC1,
ITGA10, NRIP1, ARHGAP26, SLC1A2, DLGAP2, POU2F1, C5orf24, NFYA, C6orf89, TMEM135, SEPTIN3, ATP2B2, KPNA6, STK17B, ZKSCAN2, KREMEN1, ATRNL1, RORA, MOB1B, ELFN2, ZDHHC3, PLEKHA8, PODNL1, NXF1, MGLL,
ALPK3, KIF3B, ATG12
